Organism: Homo sapiens
Source: Harmonizome dataset DisGeNET Gene-Disease Associations
Set type: disease
Association: gene-disease associations curated from genetic association studies
Measurement: genetic association by data aggregation from genome-wide association and other genetic association studies

Genes (35):
ACE, ALB, B2M, BCL2, BTG3, CALR, CD40LG, CRP, EPO, FAS, FCER2, GPT, IFNA1, IFNA13, IFNG, IFNGR1, IL10, IL17A, IL22, IL33, IL4, IL6, MST1, MYD88, SLC17A5,
SSB, STAT3, STAT5A, STAT5B, TGFB1, TLR9, TNF, TRIM21, TTC7A, ZC3H12A

Set: Hypergammaglobulinemia
An increased level of gamma globulin (immunoglobulin) in the blood. (Human Phenotype Ontology, HP_0010702)
Link: https://www.disgenet.org/browser/0/1/0/C0020455
